# genitopatellar syndrome

Organism: Homo sapiens
Source: GenCC gene-disease validity submissions

Genes (1):
- KAT6B (lysine acetyltransferase 6B): strong (autosomal dominant, Labcorp Genetics (formerly Invitae)) PMID:22265014 PMID:22265017; supportive (autosomal dominant, Orphanet) PMID:22265014 PMID:22265017; definitive (autosomal dominant, G2P) PMID:22265014 PMID:22265017

Identifier: MONDO:0011640
